# response to calcium ion (GO:0051592)

Organism: Caenorhabditis elegans
Source: WormEnrichr library GO Biological Process AutoRIF
Set type: genes linked to the term through PubMed papers that mention both

Genes (43):
alfa-1, bli-4, che-3, crt-1, dop-3, egl-1, egl-19, F46C5.9, flp-13, flp-18, gcy-18, gcy-23, gcy-8, glit-1, gon-2, gpa-3, gpa-7, gpc-1, gur-3, hif-1, hmg-1.2, hsp-16.1, kvs-1, lips-7, lite-1,
maco-1, nca-2, nurf-1, ocr-2, ocr-4, osm-9, oxi-1, pde-1, pde-2, prdx-2, skn-1, slo-1, str-2, tax-4, tax-6, trpa-1, tsp-17, unc-77
